Organism: Homo sapiens
Source: Gene Ontology annotations
Aspect: biological process
Evidence codes: NAS non-traceable author statement

Genes annotated directly (1):
- NOX5 (NADPH oxidase 5): involved in, NAS PMID:11483596

GO term: regulation of fusion of sperm to egg plasma membrane
Any process that modulates the binding and fusion of a sperm to the oocyte plasma membrane.
Identifier: GO:0043012
Parent terms: is a regulation of cellular process; is a regulation of multicellular organismal process; is a regulation of reproductive process
Regulates: regulates fusion of sperm to egg plasma membrane involved in single fertilization
